Organism: Homo sapiens
Source: Enrichr library Rummagene signatures
Set type: gene sets mined from supplementary tables of open-access papers
Resource: https://rummagene.com/

Labelled down (10):
SSH3, GALNT12, MEST, TIMCC, FILIP1, LAMA5, GPR37, PLIN2, HAUS1, CSF2RA

Gene list: PMC3145766-pone.0022856.s007.xlsx-Down-reg-overrep-bp-BINGO-Unnamed 229
Study: PMC3145766
